gga-miR-7451-3p
Gallus gallus, miRDB v6.0

Method: targets predicted by MirTarget, scored from 50 to 100; a score above 80 is most likely real

Predicted targets, score 80 to 90 (96):
LRBA, MTF1, ETNK1, SERPIND1, CIMIP1, MYO10L, MAN2A1, EIF1AX, GTF2A2, METTL9, CRIPT, TOMM70, ABHD4, ARID2, CASKIN1, HOXA5, ZCCHC10, EGLN1, SLC23A2, CCDC66, RNF150, CFAP57, KIF3B, TENM1, UBIAD1,
RHEB, CDH18, KIF1B, PRRC1, ADRA2C, RAB11FIP4, SRD5A2, KCNS2, PDDC1, ADAM22, INSYN2A, MYLIP, WBP4, MACC1, NELFA, DLL4, DNM3, INPP5E, SETBP1, AMD1, TUBGCP3, PITPNM2, METTL14, TBXT, SIX5,
CNKSR2, PALD1, CIB2, ANTXR1, IFFO2, AGAP1, ENPP6, DLC1, PRPF38B, HSD3B7L, HTATSF1, APBB2, PON1, OSBPL2, MYOT, NEDD1, RBP5, GPAM, TRPC5, NXN, RNF152, TMEM33, CEP120, SGMS2, BEND5,
ZFP36L1, CST3, IKZF5, JMY, ILDR2, KLHL26, BNC2, PKP1, VSTM2B, ACER3, ADCY1, ABHD10, ATP6V0A4, ADAMTS20, ABI2, ABCG1, PTGFR, MAPK8IP3, TCF7L2, HSPB3, CDH11

Predicted targets, score 90 to 100 (34):
TLE1, ZBTB43, LRGUK, PLCE1, NXPE3, PPM1L, TAF12, PDK4, SKP2, KIAA1549, CTNNA3, RCN1, BCHE, AMY1A, RALA, VSTM2A, LIN7A, TSC22D2, ARFGEF3, CDK6, CDH13, HLF, SLC22A23, HOOK1, CBLN2,
SGCE, EPHA7, KLHL2, UBR3, CLASP1, MYO3B, SULF1, KCNK9, RHOG2

Transcript models since retired from RefSeq, score 80 or more (68):
- XM_001234658
- XM_004941428
- XM_004942662
- XM_004945034
- XM_004949251
- XM_015276670
- XM_015276671
- XM_015276672
- XM_015276817
- XM_015277331
- XM_015277567
- XM_015278191
- XM_015280203
- XM_015280885
- XM_015281666
- XM_015282360
- XM_015283352
- XM_015284568
- XM_015284574
- XM_015284580
- XM_015284587
- XM_015284730
- XM_015284758
- XM_015285300
- XM_015285503
- XM_015285553
- XM_015285659
- XM_015286220
- XM_015288145
- XM_015288548
- XM_015288554
- XM_015288555
- XM_015288556
- XM_015289297
- XM_015289677
- XM_015289678
- XM_015289679
- XM_015290007
- XM_015290008
- XM_015290009
- XM_015290011
- XM_015290012
- XM_015290013
- XM_015290014
- XM_015290015
- XM_015290016
- XM_015290017
- XM_015290018
- XM_015290021
- XM_015290022
- XM_015290534
- XM_015290822
- XM_015291636
- XM_015291728
- XM_015292522
- XM_015292919
- XM_015293210
- XM_015293332
- XM_015295836
- XM_015295837
- XM_015296376
- XM_015297091
- XM_015297239
- XM_015297292
- XM_015298162
- XM_416117
- XM_419890
- XM_426509
